# PMC10006233-41467 2023 36824 MOESM5 ESM.xlsx-IPA Prot Upstream Analysis-IPA Upstream Regulators In Proteome HS-5 Lyn-WT Vs Lyn-KO MAP3K14

Organism: Homo sapiens
Source: Enrichr library Rummagene kinases
Set type: gene sets mined from supplementary tables of open-access papers
Resource: https://rummagene.com/

Genes (74):
- AR (androgen receptor)
- ATF3 (activating transcription factor 3)
- ATF4 (activating transcription factor 4)
- BTK (Bruton tyrosine kinase)
- CCND1 (cyclin D1)
- CD28 (CD28 molecule)
- CD36 (CD36 molecule (CD36 blood group))
- CD40LG (CD40 ligand)
- CDKN1A (cyclin dependent kinase inhibitor 1A)
- CEBPB (CCAAT enhancer binding protein beta)
- CSF2 (colony stimulating factor 2)
- CST5 (cystatin D)
- CTNNB1 (catenin beta 1)
- CTSG (cathepsin G)
- ECSIT (ECSIT signaling integrator)
- EIF2AK2 (eukaryotic translation initiation factor 2 alpha kinase 2)
- ERBB2 (erb-b2 receptor tyrosine kinase 2)
- ESR1 (estrogen receptor 1)
- FOS (Fos proto-oncogene, AP-1 transcription factor subunit)
- GLI1 (GLI family zinc finger 1)
- GSTO1 (glutathione S-transferase omega 1)
- HIF1A (hypoxia inducible factor 1 subunit alpha)
- IFNA1 (interferon alpha 1)
- IFNA10 (interferon alpha 10)
- IFNA13 (interferon alpha 13)
- IFNA14 (interferon alpha 14)
- IFNA16 (interferon alpha 16)
- IFNA17 (interferon alpha 17)
- IFNA2 (interferon alpha 2)
- IFNA21 (interferon alpha 21)
- IFNA4 (interferon alpha 4)
- IFNA5 (interferon alpha 5)
- IFNA6 (interferon alpha 6)
- IFNA7 (interferon alpha 7)
- IFNA8 (interferon alpha 8)
- IFNG (interferon gamma)
- IFNL1 (interferon lambda 1)
- IFNL2 (interferon lambda 2)
- IFNL3 (interferon lambda 3)
- IKBKE (inhibitor of nuclear factor kappa B kinase subunit epsilon)
- IL13 (interleukin 13)
- IL15 (interleukin 15)
- IL18 (interleukin 18)
- IL1A (interleukin 1 alpha)
- IL1B (interleukin 1 beta)
- IL3 (interleukin 3)
- JUN (Jun proto-oncogene, AP-1 transcription factor subunit)
- JUNB (JunB proto-oncogene, AP-1 transcription factor subunit)
- KDM5B (lysine demethylase 5B)
- MAPK1 (mitogen-activated protein kinase 1)
- MRTFA (myocardin related transcription factor A)
- NFE2L2 (NFE2 like bZIP transcription factor 2)
- NFKB1 (nuclear factor kappa B subunit 1)
- NONO (non-POU domain containing octamer binding)
- NR3C1 (nuclear receptor subfamily 3 group C member 1)
- NUPR1 (nuclear protein 1, transcriptional regulator)
- OGA (O-GlcNAcase)
- PGR (progesterone receptor)
- PKM (pyruvate kinase M1/2)
- RELA (RELA proto-oncogene, NF-kB subunit)
- SP1 (Sp1 transcription factor)
- STAT3 (signal transducer and activator of transcription 3)
- SYVN1 (synoviolin 1)
- TGFB1 (transforming growth factor beta 1)
- TGM2 (transglutaminase 2)
- TLR4 (toll like receptor 4)
- TLR7 (toll like receptor 7)
- TNF (tumor necrosis factor)
- TP53 (tumor protein p53)
- TP63 (tumor protein p63)
- TREM1 (triggering receptor expressed on myeloid cells 1)
- WBP2 (WW domain binding protein 2)
- WT1 (WT1 transcription factor)
- YAP1 (Yes1 associated transcriptional regulator)

Study: PMC10006233
